# endoplasmic reticulum tubular network membrane organization

Organism: Danio rerio
Source: Gene Ontology annotations
Aspect: biological process
Evidence codes: IBA biological aspect of ancestor; IEA electronic annotation

A process that is carried out at the cellular level which results in the assembly, arrangement of constituent parts, or disassembly of the endoplasmic reticulum (ER) tubular network membrane.

Genes annotated directly (4):
- rtn1b (reticulon 1b): involved in, IBA
- rtn2a (reticulon 2a): involved in, IBA
- rtn3 (reticulon 3): involved in, IBA
- zgc:158270 (zgc:158270): involved in, IEA

Identifier: GO:1990809
Parent terms: is a endoplasmic reticulum tubular network organization; is a endoplasmic reticulum membrane organization
